Transcription factor: MAU2 (MAU2 sister chromatid cohesion factor)
Species: Homo sapiens
Database: TransmiR v3, ChIP-seq

Level 1: binding at a predicted promoter (219):
hsa-let-7a-1, hsa-let-7d, hsa-let-7e, hsa-let-7f-1, hsa-mir-10396a, hsa-mir-10522, hsa-mir-10523, hsa-mir-10526, hsa-mir-106b, hsa-mir-107, hsa-mir-11399, hsa-mir-1193, hsa-mir-1197, hsa-mir-12117, hsa-mir-12118, hsa-mir-12125, hsa-mir-12128, hsa-mir-12136, hsa-mir-1243, hsa-mir-1245a, hsa-mir-1245b, hsa-mir-1258, hsa-mir-125a, hsa-mir-125b-1, hsa-mir-1284,
hsa-mir-1290, hsa-mir-1293, hsa-mir-1302-3, hsa-mir-1302-7, hsa-mir-1305, hsa-mir-140, hsa-mir-143, hsa-mir-145, hsa-mir-151a, hsa-mir-153-2, hsa-mir-1537, hsa-mir-1538, hsa-mir-15b, hsa-mir-16-2, hsa-mir-181a-1, hsa-mir-181a-2, hsa-mir-181b-1, hsa-mir-181b-2, hsa-mir-181c, hsa-mir-181d, hsa-mir-184, hsa-mir-1843, hsa-mir-1913, hsa-mir-196a-2, hsa-mir-1972-1,
hsa-mir-218-1, hsa-mir-221, hsa-mir-222, hsa-mir-2278, hsa-mir-23b, hsa-mir-24-1, hsa-mir-25, hsa-mir-27b, hsa-mir-299, hsa-mir-29b-2, hsa-mir-29c, hsa-mir-30a, hsa-mir-30b, hsa-mir-30d, hsa-mir-3124, hsa-mir-3135a, hsa-mir-3149, hsa-mir-3150b, hsa-mir-3151, hsa-mir-3155a, hsa-mir-3156-3, hsa-mir-3159, hsa-mir-3165, hsa-mir-3168, hsa-mir-3188,
hsa-mir-3196, hsa-mir-320b-1, hsa-mir-323a, hsa-mir-329-1, hsa-mir-329-2, hsa-mir-335, hsa-mir-342, hsa-mir-3605, hsa-mir-3606, hsa-mir-3614, hsa-mir-3621, hsa-mir-3622b, hsa-mir-3648-2, hsa-mir-365b, hsa-mir-3660, hsa-mir-3664, hsa-mir-3668, hsa-mir-3681, hsa-mir-379, hsa-mir-380, hsa-mir-3919, hsa-mir-3926-2, hsa-mir-3934, hsa-mir-3936, hsa-mir-3940,
hsa-mir-411, hsa-mir-4260, hsa-mir-4266, hsa-mir-4280, hsa-mir-4289, hsa-mir-4298, hsa-mir-4304, hsa-mir-4322, hsa-mir-4425, hsa-mir-4429, hsa-mir-4438, hsa-mir-4451, hsa-mir-4452, hsa-mir-4463, hsa-mir-4465, hsa-mir-4470, hsa-mir-4492, hsa-mir-4496, hsa-mir-4500, hsa-mir-4505, hsa-mir-4524a, hsa-mir-4648, hsa-mir-4669, hsa-mir-4672, hsa-mir-4678,
hsa-mir-4686, hsa-mir-4690, hsa-mir-4695, hsa-mir-4708, hsa-mir-4711, hsa-mir-4712, hsa-mir-4725, hsa-mir-4736, hsa-mir-4737, hsa-mir-4761, hsa-mir-4790, hsa-mir-4796, hsa-mir-4803, hsa-mir-486-1, hsa-mir-494, hsa-mir-495, hsa-mir-5002, hsa-mir-5009, hsa-mir-5092, hsa-mir-5093, hsa-mir-5094, hsa-mir-5186, hsa-mir-5188, hsa-mir-543, hsa-mir-548b,
hsa-mir-548e, hsa-mir-548s, hsa-mir-548u, hsa-mir-548z, hsa-mir-550a-2, hsa-mir-550b-1, hsa-mir-550b-2, hsa-mir-554, hsa-mir-5584, hsa-mir-5590, hsa-mir-568, hsa-mir-5684, hsa-mir-5694, hsa-mir-5700, hsa-mir-5703, hsa-mir-5705, hsa-mir-5707, hsa-mir-582, hsa-mir-589, hsa-mir-595, hsa-mir-603, hsa-mir-6071, hsa-mir-6081, hsa-mir-6083, hsa-mir-6090,
hsa-mir-612, hsa-mir-6124, hsa-mir-629, hsa-mir-648, hsa-mir-649, hsa-mir-6512, hsa-mir-6715b, hsa-mir-6716, hsa-mir-6717, hsa-mir-6721, hsa-mir-6730, hsa-mir-6732, hsa-mir-6745, hsa-mir-6762, hsa-mir-6775, hsa-mir-6787, hsa-mir-6809, hsa-mir-6811, hsa-mir-6814, hsa-mir-6828, hsa-mir-6829, hsa-mir-6843, hsa-mir-6859-2, hsa-mir-6859-4, hsa-mir-6872,
hsa-mir-6880, hsa-mir-6889, hsa-mir-7156, hsa-mir-758, hsa-mir-7702, hsa-mir-7844, hsa-mir-7845, hsa-mir-7847, hsa-mir-7850, hsa-mir-8082, hsa-mir-8086, hsa-mir-9-3, hsa-mir-93, hsa-mir-944, hsa-mir-9898, hsa-mir-9902-1, hsa-mir-9902-2, hsa-mir-9986, hsa-mir-99b

Level 2: binding at a promoter supported by high-throughput data (67):
- hsa-mir-4435-1
- hsa-mir-4748
- hsa-mir-638
- hsa-mir-1296
- hsa-mir-21
- hsa-mir-6892
- hsa-mir-4307
- hsa-mir-6866
- hsa-mir-569
- hsa-mir-6803
- hsa-mir-6771
- hsa-mir-193b
- hsa-mir-125b-2
- hsa-mir-3162
- hsa-mir-8085
- hsa-mir-1249
- hsa-mir-4756
- hsa-mir-365a
- hsa-mir-5702
- hsa-mir-4785
- hsa-mir-155
- hsa-mir-3134
- hsa-mir-6804
- hsa-mir-4259
- hsa-mir-6799
- hsa-mir-199a-1
- hsa-mir-199a-2
- hsa-mir-301a
- hsa-mir-149
- hsa-mir-4485
- hsa-let-7c
- hsa-mir-3128
- hsa-mir-711
- hsa-mir-1248
- hsa-mir-6827
- hsa-mir-548aw
- hsa-mir-28
- hsa-mir-4435-2
- hsa-mir-548d-1
- hsa-mir-99a
- hsa-mir-33a
- hsa-mir-616
- hsa-mir-6833
- hsa-let-7a-2
- hsa-mir-6875
- hsa-mir-6802
- hsa-mir-4506
- hsa-mir-1282
- hsa-mir-4424
- hsa-mir-4457
- hsa-mir-3126
- hsa-mir-621
- hsa-mir-4637
- hsa-mir-1303
- hsa-mir-100
- hsa-mir-4293
- hsa-mir-6766
- hsa-mir-640
- hsa-mir-620
- hsa-mir-454
- hsa-mir-5692b
- hsa-mir-214
- hsa-mir-6793
- hsa-mir-4480
- hsa-mir-625
- hsa-mir-6815
- hsa-mir-619
